GO0005254 chloride channel activity
Homo sapiens, miEAA, miRWalk GO mature

microRNAs (44):
- hsa-let-7a-5p
- hsa-let-7b-5p
- hsa-miR-1-3p
- hsa-miR-106b-3p
- hsa-miR-10a-3p
- hsa-miR-10a-5p
- hsa-miR-122-5p
- hsa-miR-124-3p
- hsa-miR-125a-5p
- hsa-miR-125b-5p
- hsa-miR-128-3p
- hsa-miR-1296-5p
- hsa-miR-130b-3p
- hsa-miR-132-3p
- hsa-miR-142-3p
- hsa-miR-148b-3p
- hsa-miR-155-5p
- hsa-miR-15a-5p
- hsa-miR-182-5p
- hsa-miR-183-3p
- hsa-miR-186-5p
- hsa-miR-18a-3p
- hsa-miR-192-5p
- hsa-miR-193b-3p
- hsa-miR-196b-5p
- hsa-miR-197-3p
- hsa-miR-21-5p
- hsa-miR-215-5p
- hsa-miR-221-3p
- hsa-miR-25-3p
- hsa-miR-26a-5p
- hsa-miR-26b-5p
- hsa-miR-32-5p
- hsa-miR-335-5p
- hsa-miR-3620-3p
- hsa-miR-378c
- hsa-miR-433-3p
- hsa-miR-484
- hsa-miR-509-3p
- hsa-miR-548b-3p
- hsa-miR-615-3p
- hsa-miR-769-3p
- hsa-miR-92a-3p
- hsa-miR-98-5p
